Organism: Homo sapiens
Source: DisGeNET, all sources
Class: Neoplastic Process

Score below 0.1, mostly text-mined (10):
IDH1, IDH2, MGMT, PTEN, PTPN6, HPGDS, SLCO6A1, GSTK1, MIR155, AGAP2-AS1

Disease: WHO Grade III Glioma
UMLS: C4287997
